Organism: Homo sapiens
Source: miEAA, GO Annotations indirect mature

microRNAs (404):
hsa-miR-4634, hsa-miR-423-5p, hsa-miR-185-5p, hsa-miR-6509-3p, hsa-miR-4277, hsa-miR-32-5p, hsa-miR-1260b, hsa-miR-4668-5p, hsa-miR-3622b-3p, hsa-miR-6801-5p, hsa-miR-6748-3p, hsa-miR-17-5p, hsa-miR-3681-3p, hsa-miR-101-3p, hsa-miR-6855-3p, hsa-miR-4731-5p, hsa-miR-367-3p, hsa-miR-92b-3p, hsa-miR-651-3p, hsa-miR-5582-3p, hsa-miR-4651, hsa-miR-10b-5p, hsa-miR-548aq-3p, hsa-miR-363-3p, hsa-miR-1228-5p,
hsa-miR-7162-3p, hsa-miR-128-3p, hsa-miR-520b-3p, hsa-miR-922, hsa-miR-3911, hsa-miR-122-5p, hsa-miR-6085, hsa-miR-3622a-3p, hsa-miR-1180-3p, hsa-miR-181b-2-3p, hsa-miR-6805-3p, hsa-miR-658, hsa-miR-6513-5p, hsa-miR-5197-3p, hsa-miR-6757-3p, hsa-miR-429, hsa-miR-520f-3p, hsa-miR-4746-5p, hsa-miR-4796-3p, hsa-miR-3910, hsa-miR-6814-5p, hsa-miR-7846-3p, hsa-miR-30c-1-3p, hsa-miR-3135b, hsa-miR-6827-5p,
hsa-miR-4768-3p, hsa-miR-1229-3p, hsa-miR-548aj-3p, hsa-miR-520h, hsa-miR-4420, hsa-miR-619-5p, hsa-miR-8064, hsa-miR-3929, hsa-miR-548ah-5p, hsa-miR-548ah-3p, hsa-miR-3196, hsa-miR-6756-5p, hsa-miR-4799-3p, hsa-miR-7160-5p, hsa-miR-3974, hsa-miR-4789-3p, hsa-miR-3191-3p, hsa-miR-34b-3p, hsa-miR-608, hsa-miR-7106-5p, hsa-miR-520d-3p, hsa-miR-6086, hsa-miR-762, hsa-miR-3190-5p, hsa-miR-372-3p,
hsa-miR-3977, hsa-miR-6134, hsa-miR-30a-3p, hsa-miR-504-3p, hsa-miR-4742-3p, hsa-miR-3609, hsa-miR-4421, hsa-miR-4295, hsa-miR-636, hsa-miR-6857-3p, hsa-miR-3605-5p, hsa-miR-6130, hsa-miR-4300, hsa-miR-6820-5p, hsa-miR-4728-5p, hsa-miR-769-5p, hsa-miR-302c-3p, hsa-miR-6893-5p, hsa-miR-3126-3p, hsa-miR-3926, hsa-miR-345-3p, hsa-miR-455-3p, hsa-miR-6770-5p, hsa-miR-4758-3p, hsa-miR-6777-5p,
hsa-miR-193b-3p, hsa-miR-6515-5p, hsa-miR-4645-3p, hsa-miR-520e-3p, hsa-miR-3126-5p, hsa-miR-632, hsa-miR-302a-3p, hsa-miR-532-3p, hsa-miR-6813-5p, hsa-miR-4786-3p, hsa-miR-6868-5p, hsa-miR-3184-5p, hsa-miR-4513, hsa-miR-214-5p, hsa-miR-4710, hsa-miR-153-3p, hsa-miR-6818-3p, hsa-miR-629-3p, hsa-miR-483-5p, hsa-miR-1255b-5p, hsa-miR-485-5p, hsa-miR-152-5p, hsa-miR-541-3p, hsa-miR-486-3p, hsa-miR-7977,
hsa-miR-6778-5p, hsa-miR-4761-5p, hsa-miR-1233-5p, hsa-miR-4517, hsa-miR-653-3p, hsa-miR-1249-5p, hsa-miR-3689a-3p, hsa-miR-3650, hsa-miR-106b-5p, hsa-miR-1253, hsa-miR-4720-5p, hsa-miR-6768-3p, hsa-miR-383-3p, hsa-miR-149-3p, hsa-miR-1827, hsa-miR-361-3p, hsa-miR-548x-3p, hsa-miR-6797-5p, hsa-miR-216a-3p, hsa-miR-4446-5p, hsa-miR-4691-5p, hsa-miR-615-3p, hsa-miR-512-3p, hsa-miR-4285, hsa-miR-92a-3p,
hsa-miR-513a-5p, hsa-miR-6127, hsa-miR-302d-3p, hsa-miR-454-3p, hsa-miR-520g-3p, hsa-miR-654-5p, hsa-miR-6867-5p, hsa-miR-1231, hsa-miR-7847-3p, hsa-miR-665, hsa-miR-301a-3p, hsa-miR-3194-3p, hsa-miR-186-3p, hsa-miR-1207-5p, hsa-miR-4789-5p, hsa-miR-2116-3p, hsa-miR-885-3p, hsa-miR-622, hsa-miR-4286, hsa-miR-653-5p, hsa-miR-4652-5p, hsa-miR-449b-5p, hsa-miR-377-3p, hsa-miR-6829-5p, hsa-miR-1272,
hsa-miR-4271, hsa-miR-2467-3p, hsa-miR-593-3p, hsa-miR-196a-3p, hsa-miR-373-3p, hsa-miR-449a, hsa-miR-3144-5p, hsa-miR-34a-5p, hsa-miR-3122, hsa-miR-4684-5p, hsa-miR-30e-3p, hsa-miR-15b-5p, hsa-miR-25-5p, hsa-miR-4650-5p, hsa-miR-4288, hsa-miR-6873-5p, hsa-miR-185-3p, hsa-miR-520a-3p, hsa-miR-6884-5p, hsa-miR-4466, hsa-miR-200b-3p, hsa-miR-1322, hsa-miR-1245b-5p, hsa-miR-1296-3p, hsa-miR-324-3p,
hsa-miR-6867-3p, hsa-miR-6771-3p, hsa-miR-130a-3p, hsa-miR-195-5p, hsa-miR-3913-5p, hsa-miR-93-5p, hsa-miR-4307, hsa-miR-6081, hsa-miR-27b-3p, hsa-miR-526b-3p, hsa-miR-215-5p, hsa-miR-6825-5p, hsa-miR-4795-5p, hsa-miR-181b-3p, hsa-miR-4683, hsa-miR-920, hsa-miR-140-3p, hsa-miR-4301, hsa-miR-548an, hsa-miR-6782-5p, hsa-miR-675-5p, hsa-miR-5591-5p, hsa-miR-200c-3p, hsa-miR-1255a, hsa-miR-4749-5p,
hsa-miR-6889-5p, hsa-miR-6516-5p, hsa-miR-520c-3p, hsa-miR-6090, hsa-miR-150-3p, hsa-miR-4732-3p, hsa-miR-6743-5p, hsa-miR-194-3p, hsa-miR-6807-5p, hsa-miR-106a-5p, hsa-miR-888-3p, hsa-miR-548e-3p, hsa-miR-4750-3p, hsa-miR-450a-1-3p, hsa-miR-4688, hsa-miR-548az-3p, hsa-miR-6888-5p, hsa-miR-6765-3p, hsa-miR-499b-5p, hsa-miR-3680-5p, hsa-miR-16-5p, hsa-miR-10a-5p, hsa-miR-4706, hsa-miR-125b-5p, hsa-miR-6799-5p,
hsa-miR-192-5p, hsa-miR-548s, hsa-miR-3156-3p, hsa-miR-4455, hsa-miR-1225-3p, hsa-miR-3689c, hsa-miR-548ae-3p, hsa-miR-4430, hsa-miR-15a-5p, hsa-miR-6506-5p, hsa-miR-30d-3p, hsa-miR-5699-3p, hsa-miR-4252, hsa-miR-3689b-3p, hsa-miR-6780b-5p, hsa-miR-6834-5p, hsa-miR-125a-5p, hsa-miR-4452, hsa-miR-670-5p, hsa-miR-6129, hsa-miR-4713-5p, hsa-miR-4498, hsa-miR-20a-5p, hsa-miR-3612, hsa-miR-30b-3p,
hsa-miR-26b-5p, hsa-miR-339-5p, hsa-miR-223-3p, hsa-miR-6721-5p, hsa-miR-6810-5p, hsa-miR-98-5p, hsa-miR-6089, hsa-miR-448, hsa-miR-6499-3p, hsa-miR-8485, hsa-miR-4439, hsa-miR-5589-5p, hsa-miR-3118, hsa-miR-3142, hsa-miR-3666, hsa-miR-302e, hsa-miR-3679-3p, hsa-miR-6726-5p, hsa-miR-1245b-3p, hsa-miR-548f-3p, hsa-miR-1286, hsa-miR-301b-3p, hsa-miR-4468, hsa-miR-602, hsa-miR-6794-3p,
hsa-miR-324-5p, hsa-miR-1224-3p, hsa-miR-4284, hsa-miR-3189-5p, hsa-miR-574-5p, hsa-miR-3652, hsa-miR-335-5p, hsa-miR-5691, hsa-miR-34c-5p, hsa-miR-1256, hsa-miR-4319, hsa-miR-4499, hsa-miR-4510, hsa-miR-519d-3p, hsa-miR-1972, hsa-miR-3128, hsa-miR-4786-5p, hsa-miR-584-3p, hsa-miR-186-5p, hsa-miR-377-5p, hsa-miR-3136-5p, hsa-miR-6875-5p, hsa-miR-4484, hsa-miR-150-5p, hsa-miR-329-5p,
hsa-miR-6849-3p, hsa-miR-650, hsa-miR-6505-5p, hsa-miR-4802-3p, hsa-miR-6732-3p, hsa-miR-24-3p, hsa-miR-1909-3p, hsa-miR-940, hsa-miR-124-3p, hsa-miR-5693, hsa-miR-3616-5p, hsa-miR-5687, hsa-miR-887-5p, hsa-miR-943, hsa-miR-432-3p, hsa-miR-4478, hsa-miR-4509, hsa-miR-20b-5p, hsa-miR-548am-3p, hsa-miR-6823-5p, hsa-miR-548ar-3p, hsa-miR-494-3p, hsa-miR-573, hsa-miR-4256, hsa-miR-4433a-5p,
hsa-miR-106a-3p, hsa-miR-4635, hsa-miR-1913, hsa-miR-4725-3p, hsa-miR-6722-3p, hsa-miR-6788-5p, hsa-miR-6783-5p, hsa-miR-6077, hsa-miR-4764-5p, hsa-miR-6511a-5p, hsa-miR-3922-5p, hsa-miR-6766-5p, hsa-miR-1910-3p, hsa-miR-6895-3p, hsa-miR-548av-3p, hsa-miR-500b-3p, hsa-miR-1260a, hsa-miR-4763-3p, hsa-miR-6753-5p, hsa-miR-130b-3p, hsa-miR-215-3p, hsa-miR-1910-5p, hsa-miR-483-3p, hsa-miR-4494, hsa-miR-6785-5p,
hsa-miR-6792-3p, hsa-miR-4492, hsa-miR-4433b-5p, hsa-miR-5089-5p, hsa-miR-3660, hsa-miR-4526, hsa-miR-6758-3p, hsa-miR-5001-5p, hsa-miR-6883-5p, hsa-miR-302b-3p, hsa-miR-27a-3p, hsa-miR-6133, hsa-miR-548a-3p, hsa-miR-134-5p, hsa-miR-6808-5p, hsa-miR-6773-3p, hsa-miR-6779-5p, hsa-miR-5699-5p, hsa-miR-5588-5p, hsa-miR-6879-3p, hsa-miR-25-3p, hsa-miR-6780a-5p, hsa-miR-30c-2-3p, hsa-miR-1273h-5p, hsa-miR-181a-2-3p,
hsa-miR-7854-3p, hsa-miR-21-5p, hsa-miR-548j-3p, hsa-miR-4257

microRNA set: calcium-dependent protein serine/threonine kinase activity (GO:0009931)
